Disease: Episodic Kinesigenic Dyskinesia
Species: Rattus norvegicus
Database: Rat Genome Database disease ontology annotations
Identifier: DOID:9009225
Parent terms: is a dystonia
Child terms with annotated genes: episodic kinesigenic dyskinesia 1 (1)
Evidence codes: ISO sequence orthology

Genes annotated directly (3):
- Kcna1 (potassium voltage-gated channel subfamily A member 1): ISO from ClinVar PMID:25741868
- Kcnj10 (potassium inwardly-rectifying channel, subfamily J, member 10): ISO from ClinVar PMID:25741868
- Prrt2 (proline-rich transmembrane protein 2): ISO from ClinVar PMID:2131349
